Organism: Homo sapiens
Source: Enrichr library ARCHS4 TFs Coexp
Set type: genes whose expression correlates most with the named gene across public RNA-seq samples
Resource: http://amp.pharm.mssm.edu/archs4

Genes (299):
ABCA9, ABRAXAS1, AC008072.1, AC008074.1, AC010287.1, AC156455.2, ACOT11, ACTG1P9, ADAMTSL3, AGO3, AKAP9, AKR1B15, AL023806.1, AL049794.1, AL365202.1, ALG14, AMD1P4, ANKRD12, ANKRD36B, ANKRD36BP2, AP003068.18, AP006285.1, AP006285.2, AP4S1, ARL17B,
ASB18, ASB3, ASPA, ASTN2, ATP1A4, ATP9B, BEAN1, BLOC1S6, C12orf60, C12orf76, C1orf167, C2CD3, C2orf81, C2orf92, C4orf36, CA5A, CASP16P, CATIP, CCDC122, CCDC144A, CCDC30, CCDC38, CCDC62, CDKL5, CFAP418,
CFAP69, CFAP92, CFAP97D1, CH17-472G23.2, CHMP4BP1, CHRNA7, CLN5, CRYBB2P1, CTC-281F24.3, CTD-2554C21.2, CYB5R5, CYP46A1, CYSLTR1, DAAM1, DELEC1, DENND2C, DISP2, DOCK8-AS1, DYNAP, EFCAB12, EFCAB3, EFCAB6, ELAPOR1, EPB41L4A, F2RL3,
FAM221A, FAM228B, FAM241A, FAM47E, FBXO48, FOXL2NB, FRK, FRMD1, FSIP2, GALR1, GFOD2, GLB1L3, GPR155, GPR82, GRM7, GSG1, GSTO2, GTF2IP7, GTF2IRD2, GYG2P1, HCAR1, HINFP, HLA-L, HSP90AB2P, HYKK,
IARS2P1, INSL6, INTU, IZUMO2, KCNJ5, KCNK3, KCNV1, KCTD19, KIAA1328, KIAA2012, KIF6, KIR3DX1, KRT18P17, LA16C-431H6.6, LAMB4, LDHAL6CP, LHFPL5, LINC02210, LINC02898, LMNTD1, LPO, LRP2BP, LRRC74B, LYPD5, MAGI2,
MAS1, MAST4, MBD5, MCF2L2, MDM4, MDS2, MEIOC, MGAT4C, MIPOL1, MORC4, MORN3, MPLKIP, MPV17L, MRLN, MRPS17P1, MTNR1B, MTRFR, MYCBPAP, MYLK3, N4BP2L2, NOS2P3, NPAP1, NPFFR1, NPHP1, NR1I3,
NUGGC, NXNL2, NYAP2, ODF2L, OLA1P3, OPRM1, OR7D2, ORC4, P2RX5-TAX1BP3, PABPC1P11, PACRGL, PAK3, PBOV1, PCBD2, PCDHA10, PCDHA4, PCDHGA8, PDCD6IPP2, PDE4C, PDZD7, PGBD4, PKD1L2, PLEKHA1, PNLIPP1, PNMA2,
PPP5D1P, PRR19, QTRT2, RGPD5, RHBG, RIC3, RNFT2, RP1-76C18.1, RP11-111M22.2, RP11-153M7.3, RP11-15G8.1, RP11-169L17.3, RP11-2I17.1, RP11-307A17.2, RP11-339B9.1, RP11-386I23.1, RP11-44F14.1, RP11-455G16.1, RP11-484L7.2, RP11-551L14.4, RP11-570L14.1, RP11-586D19.1, RP11-646I6.3, RP11-749H20.3, RP11-74M13.4,
RP11-820K3.3, RP4-635E18.9, RP5-1000K24.2, RPAP2, RSPH10B, RUFY2, RUNDC1, SAR1B, SCG3, SENP7, SGK3, SHC4, SHISA9, SLC14A2, SLC22A25, SLC26A8, SLC30A2, SLC35E3, SPATA1, SPATA17, SPATA31G1, SPATA6L, SRGAP1, SSTR2, SULT1C5P,
SUZ12P1, TBC1D15, TCAF2, TERB1, TEX35, TIGD1, TLCD2, TMEM105, TMEM106B, TMEM116, TMEM192, TMEM200A, TMEM212, TMEM213, TMEM236, TMEM68, TMEM78, TMOD1, TOGARAM2, TOR1AIP2, TPH2, TPTE2P2, TRIM73, TRMT10B, TSLIG3C,
UGGT2, UQCRHL, USHBP1, WDPCP, WHAMMP3, XPNPEP3, YWHAQP5, ZBTB25, ZBTB8A, ZBTB8B, ZC3H11D, ZDHHC15, ZFP82, ZNF100, ZNF264, ZNF273, ZNF292, ZNF333, ZNF37A, ZNF382, ZNF431, ZNF451, ZNF462, ZNF471, ZNF483,
ZNF506, ZNF527, ZNF556, ZNF562, ZNF568, ZNF611, ZNF626, ZNF665, ZNF667, ZNF674, ZNF713, ZNF716, ZNF726, ZNF774, ZNF793, ZNF8, ZNF814, ZNF829, ZNF844, ZNF850, ZNF891, ZNF91, ZNF969P, ZNF99

Set: ZNF555 human tf ARCHS4 coexpression
